Organism: Homo sapiens
Source: Probes & Drugs

Targets (21):
- ADORA3 (adenosine A3 receptor): biochemical pActivity 4.74
- AR (androgen receptor): biochemical pActivity 6.01
- DNAB: biochemical pActivity 5.3
- FFP: biochemical pActivity 4.3
- FTL (ferritin light chain): biochemical pActivity 4.7
- HIF1A (hypoxia inducible factor 1 subunit alpha): biochemical pActivity 5.4
- HTT (huntingtin): biochemical pActivity 5.0
- KMT2A (lysine methyltransferase 2A): biochemical pActivity 4.95
- LMNA (lamin A/C): biochemical pActivity 4.7
- MAPT (microtubule associated protein tau): biochemical pActivity 4.95
- MEN1 (menin 1): biochemical pActivity 4.95
- MLNR (motilin receptor): biochemical pActivity 4.55
- NPSR1 (neuropeptide S receptor 1): biochemical pActivity 5.0
- NR1I2 (nuclear receptor subfamily 1 group I member 2): biochemical pActivity 5.77
- NR3C1 (nuclear receptor subfamily 3 group C member 1): biochemical pActivity 8.15
- PDE3A (phosphodiesterase 3A): biochemical pActivity 4.52
- PDE4D (phosphodiesterase 4D): biochemical pActivity 4.6
- PGR (progesterone receptor): agonist; biochemical pActivity 8.52; drug target
- RAD51 (RAD51 recombinase): biochemical pActivity 5.31
- RORC (RAR related orphan receptor C): biochemical pActivity 4.45
- SLC6A3 (solute carrier family 6 member 3): biochemical pActivity 4.67

Compound: HYDROXYPROGESTERONE CAPROATE
